# CEP135

Organism: Homo sapiens
Source: miEAA, miRTarBase mature

microRNAs (61):
- hsa-miR-466
- hsa-miR-3927-3p
- hsa-miR-135a-5p
- hsa-miR-216b-3p
- hsa-let-7d-5p
- hsa-miR-3657
- hsa-miR-6842-3p
- hsa-let-7c-5p
- hsa-miR-6507-5p
- hsa-miR-5571-5p
- hsa-miR-135b-5p
- hsa-miR-6747-3p
- hsa-miR-6814-5p
- hsa-miR-1278
- hsa-miR-4458
- hsa-miR-4722-3p
- hsa-miR-1976
- hsa-miR-4500
- hsa-miR-3912-5p
- hsa-miR-96-3p
- hsa-miR-1183
- hsa-miR-6727-3p
- hsa-miR-2681-3p
- hsa-miR-6506-5p
- hsa-miR-6778-3p
- hsa-miR-4726-3p
- hsa-let-7f-5p
- hsa-miR-4789-3p
- hsa-miR-3652
- hsa-miR-6837-3p
- hsa-miR-6831-5p
- hsa-let-7i-5p
- hsa-miR-8485
- hsa-miR-4279
- hsa-miR-361-3p
- hsa-miR-329-3p
- hsa-miR-592
- hsa-miR-619-5p
- hsa-miR-98-5p
- hsa-miR-603
- hsa-miR-3941
- hsa-miR-4699-3p
- hsa-miR-4257
- hsa-let-7b-5p
- hsa-miR-362-3p
- hsa-miR-4650-3p
- hsa-miR-4789-5p
- hsa-miR-5089-5p
- hsa-miR-4716-5p
- hsa-miR-4505
- hsa-let-7e-5p
- hsa-let-7a-5p
- hsa-miR-4669
- hsa-miR-4477a
- hsa-let-7g-5p
- hsa-miR-497-3p
- hsa-miR-5010-3p
- hsa-miR-150-5p
- hsa-miR-4643
- hsa-miR-4430
- hsa-miR-5787
